MSANTD3 (Homo sapiens): relations recorded in curated interaction databases

MSANTD3 interacts with BMPR1A (IntAct/BioGRID) [PMID 24412244]; BUB1 (IntAct/BioGRID) [PMID 24412244]; CDH1 (IntAct/BioGRID) [PMID 24412244]; CHAT (IntAct) [PMID 32814053]; ELAVL1 (BioGRID) [PMID 19322201]; FGFR3 (IntAct) [PMID 32814053]; FXR1 (IntAct/BioGRID) [PMID 21653829]; FXR2 (IntAct/BioGRID) [PMID 21653829]; GNAS (IntAct/BioGRID) [PMID 24412244]; GRIN2C (IntAct) [PMID 32814053]; GSN (IntAct) [PMID 32814053]; H4C1 (BioGRID) [PMID 30804502]; H4C11 (BioGRID) [PMID 30804502]; H4C12 (BioGRID) [PMID 30804502]; H4C13 (BioGRID) [PMID 30804502]; H4C14 (BioGRID) [PMID 30804502]; H4C15 (BioGRID) [PMID 30804502]; H4C16 (BioGRID) [PMID 30804502]; H4C2 (BioGRID) [PMID 30804502]; H4C3 (BioGRID) [PMID 30804502]; H4C4 (BioGRID) [PMID 30804502]; H4C5 (BioGRID) [PMID 30804502]; H4C6 (BioGRID) [PMID 30804502]; H4C8 (BioGRID) [PMID 30804502]; H4C9 (BioGRID) [PMID 30804502].
MSANTD3 interacts with MCC (IntAct/BioGRID) [PMID 24412244]; MLH3 (IntAct/BioGRID) [PMID 24412244]; MUTYH (IntAct/BioGRID) [PMID 24412244]; PFN2 (IntAct/BioGRID) [PMID 24412244]; SMAD4 (IntAct/BioGRID) [PMID 24412244]; SMC3 (IntAct/BioGRID) [PMID 30021884]; SUV39H1 (IntAct/BioGRID) [PMID 23455924]; TMEM129 (IntAct/BioGRID) [PMID 24412244]; TP53BP1 (IntAct/BioGRID) [PMID 29656893]; TSC1 (IntAct/BioGRID) [PMID 21653829]; VSTM2A (IntAct/BioGRID) [PMID 24412244]; ZDHHC17 (IntAct/BioGRID) [PMID 24705354].